GO0070050 neuron homeostasis
Homo sapiens, miEAA, miRWalk GO mature

microRNAs (1):
- hsa-miR-26b-5p
